Relations of Homo sapiens TAS2R40 in MSigDB transcription factor motif sets, through Pathway Commons

TAS2R40 has its expression controlled by POU2F1.